Structure: intraembryonic coelom
Species: Mus musculus
Database: Alliance of Genome Resources curated wild-type expression
Identifier: EMAPA:16088
Parent terms: is a body cavity or lining
Child terms with annotated genes: pericardial component (270); pericardio-peritoneal component (2); peritoneal component (70); pericardio-peritoneal canal (13); pleural component (64); diaphragm (633); pleuro-peritoneal canal (3)
Aspect: anatomical structure
Further genes annotated only to more specific terms: 827

Genes expressed here (48):
- Fscn1 (fascin actin-bundling protein 1): (TS20, RNA in situ) PMID:15465486
- Inhba (inhibin beta-A): (TS17, RNA in situ) PMID:7821227; (TS20, RNA in situ) PMID:7821227
- Tgfb1i1 (transforming growth factor beta 1 induced transcript 1): (TS20, RNA in situ) PMID:11437454
- Itga9 (integrin alpha 9): (TS20, immunohistochemistry) PMID:8601035
- Ppp1r1a (protein phosphatase 1, regulatory inhibitor subunit 1A): (TS21, immunohistochemistry) PMID:10960791
- Rbp1 (retinol binding protein 1, cellular): (TS20, RNA in situ) PMID:1966045
- Rarb (retinoic acid receptor, beta): (TS20, RNA in situ) PMID:1966045
- Wt1 (WT1 transcription factor): (TS20, immunohistochemistry) PMID:21167960; (TS18, RNA in situ) PMID:8382938; 3 more
- Tnc (tenascin C): (TS11, knock-in reporter) PMID:12823230; (TS20, immunohistochemistry) PMID:8601035
- Ccbe1 (collagen and calcium binding EGF domains 1): (TS11, RNA in situ) PMID:22252499
- Tgfb1 (transforming growth factor, beta 1): (TS14, RNA in situ) PMID:7485998
- Cyp26a1 (cytochrome P450, family 26, subfamily a, polypeptide 1): (TS20, RNA in situ) PMID:10354487; (TS19, RNA in situ) PMID:10354487
- Ptpn23 (protein tyrosine phosphatase, non-receptor type 23): (TS20, knock-in reporter) PMID:19378249
- Bmpr1a (bone morphogenetic protein receptor, type 1A): (TS20, RNA in situ) PMID:7750489
- Limk1 (LIM domain kinase 1): (TS20, immunohistochemistry) PMID:21167960
- Inhbb (inhibin beta-B): (TS20, RNA in situ) PMID:7821227
- Krit1 (KRIT1, ankyrin repeat containing): (TS19, RNA in situ) PMID:12204286; (TS17, RNA in situ) PMID:12204286; 1 more
- Hlx (H2.0-like homeobox): (TS17, RNA in situ) PMID:8901056; (TS19, RNA in situ) PMID:8901056
- Ank1 (ankyrin 1, erythroid): (TS20, RNA in situ) PMID:20142475
- Dact1 (dishevelled-binding antagonist of beta-catenin 1): (TS12, RNA in situ) PMID:16278878
- Ehmt2 (euchromatic histone lysine N-methyltransferase 2): (TS20, immunohistochemistry) PMID:23087213
- Pdpn (podoplanin): (TS21, immunohistochemistry) PMID:17441204
- Bicc1 (BicC family RNA binding protein 1): (TS20, RNA in situ) PMID:11231089
- Amer1 (APC membrane recruitment 1): (TS15, RNA in situ) PMID:20503382; (TS19, RNA in situ) PMID:20503382; 1 more
- Dkk3 (dickkopf WNT signaling pathway inhibitor 3): (TS20, RNA in situ) PMID:10495270
- Il11ra2 (interleukin 11 receptor subunit alpha 2): (TS20, RNA in situ) PMID:7813775
- Gata4 (GATA binding protein 4): (TS13, RNA in situ) PMID:8045339; (TS12, immunohistochemistry) PMID:8045339; 1 more
- Sigmar1 (sigma non-opioid intracellular receptor 1): (TS20, RNA in situ) PMID:14622179
- Tbx18 (T-box18): (TS22, knock-in reporter) PMID:22984617; (TS19, knock-in reporter) PMID:22984617; 3 more
- Hnf1b (HNF1 homeobox B): (TS17, RNA in situ) PMID:1685890
- Spred2 (sprouty-related EVH1 domain containing 2): (TS19, knock-in reporter) PMID:20882678
- Ceacam1 (CEA cell adhesion molecule 1): (TS20, RNA in situ) PMID:2133556
- Brwd1 (bromodomain and WD repeat domain containing 1): (TS20, immunohistochemistry) PMID:12889071
- Dkk2 (dickkopf WNT signaling pathway inhibitor 2): (TS20, RNA in situ) PMID:10495270
- Popdc2 (popeye domain containing 2): (TS17, knock-in reporter) PMID:18189275; (TS20, knock-in reporter) PMID:18189275
- Pbx1 (pre B cell leukemia homeobox 1): (TS18, immunohistochemistry) PMID:12591246
- Hoxd9 (homeobox D9): (TS17, RNA in situ) PMID:1348690
- Tgfb2 (transforming growth factor, beta 2): (TS11, RNA in situ) PMID:7687212; (TS12, RNA in situ) PMID:7687212; 2 more
- Tcf21 (transcription factor 21): (TS17, RNA in situ) PMID:9545521
- Alx3 (aristaless-like homeobox 3): (TS17, RNA in situ) PMID:9676189; (TS19, RNA in situ) PMID:9676189
- Fgf8 (fibroblast growth factor 8): (TS11, RNA in situ) PMID:7768185; (TS12, RNA in situ) PMID:7768185
- Igf2 (insulin-like growth factor 2): (TS23, RNA in situ) PMID:21267068
- Lhx2 (LIM homeobox protein 2): (TS20, RNA in situ) PMID:15261829
- Hoxd8 (homeobox D8): (TS17, RNA in situ) PMID:1982431
- Tnnc1 (troponin C, cardiac/slow skeletal): (TS12, RNA in situ) PMID:8045339
- Aldh1a2 (aldehyde dehydrogenase family 1, subfamily A2): (TS21, RNA in situ) PMID:9106168; (TS20, RNA in situ) PMID:9106168; 8 more
- Plpp3 (phospholipid phosphatase 3): (TS14, RNA in situ) PMID:19123136; (TS14, knock-in reporter) PMID:19123136
- Amer2 (APC membrane recruitment 2): (TS20, RNA in situ) PMID:20503382
